# photoreactive repair

Organism: Drosophila melanogaster
Source: Gene Ontology annotations
Aspect: biological process
Evidence codes: IBA biological aspect of ancestor; IKR key residues

The repair of UV-induced T-T, C-T and C-C dimers by directly reversing the damage to restore the original pyrimidines.

Genes annotated directly (1):
- phr (photorepair): involved in, IBA

Shown not to apply (1):
- CG18853 (uncharacterized protein): involved in, IKR PMID:21771717

Identifier: GO:0000719
Parent terms: is a pyrimidine dimer repair
